Kinase: GUCY2D (guanylate cyclase 2D, retinal)
Species: Homo sapiens
Database: KEA3, prePPI library
Content: binding partners predicted by PrePPI

Interacting proteins (376):
ABL1, ABL2, ACAP1, ACR, ACVRL1, ADCK5, ADCY1, ADCY10, ADCY2, ADCY3, ADCY4, ADCY5, ADCY6, ADCY7, ADCY8, ADCY9, ADORA1, ADORA2B, ADRB1, ADRB2, AGAP1, AGAP2, AGAP3, AIPL1, AJAP1,
AKT1, ALK, AMHR2, ANKK1, ANKRD24, ANKRD34A, ANKRD9, APLP1, APOE, ARAF, ARHGAP23, ARR3, ASB10, ASB11, ASB15, AXL, BAIAP2L2, BBS1, BCR, BLK, BMPR1B, BMPR2, BMX, BRAF, BRCA1,
BRSK1, BRSK2, BSN, BTK, CACNA2D4, CAMK2A, CAMK2B, CAMKK1, CASKIN1, CCNP, CD8A, CDC42BPG, CDHR1, CDK2, CDK4, CDK5R1, CDK5R2, CDK6, CDK9, CHRNB2, CLDN19, CLRN1, CNGB1, CNGB3, COBL,
CRHR1, CRX, CRYAA, CRYBA1, CRYBA4, CRYBB1, CRYBB2, CRYBB3, CRYGA, CSK, CSNK1E, CSNK2A1, DAPK2, DAPK3, DLG4, DMPK, DMRT1, DRD2, DRD3, DRD4, DYRK1B, EGFR, EML2, EMX1, EPHA1,
EPHA10, EPHA2, EPHA4, EPHA8, EPHB1, EPHB2, ERBB2, ERBB3, ERBB4, ERN2, ESPN, ESR1, FES, FGFR2, FGFR3, FGFR4, FGR, FLT4, FRMPD4, FYN, GABBR1, GABBR2, GALR3, GCHFR, GFRA4,
GGN, GHRHR, GIPR, GIT1, GJA10, GJA8, GJD2, GNAI1, GNAI2, GNAI3, GNAL, GNAO1, GNAQ, GNAS, GNAT1, GNAT2, GNAZ, GNG7, GPR150, GPR26, GPR3, GPR78, GRB2, GRB7, GRID1,
GRIK3, GRIN1, GRIN2C, GRIN2D, GRIN3B, GRK1, GRK2, GRK5, GRK7, GRM2, GRM3, GRM4, GRM6, GRM7, GRM8, GSG1L, GSK3A, GSK3B, GUCA1A, GUCA1B, GUCA2B, GUCY1A1, GUCY1A2, GUCY1B1, GUCY1B2,
GUCY2C, GUCY2F, HCK, HIPK4, HRH3, HTR1B, HTR2C, IGF1R, IKBKE, ILK, INSRR, IRAK1, IRS4, IRX5, ITK, JAK1, JAK2, JAK3, KALRN, KAZALD1, KCNV2, KDM4B, KDM6B, KDR, KIT,
KSR1, LATS2, LCK, LHX3, LIMK1, LMTK1, LRRK2, LTK, LYN, MAP2K7, MAP3K10, MAP3K14, MAP3K20, MAP3K3, MAP3K4, MAP3K6, MAP3K7, MAP3K9, MAP4K1, MAPK1, MAPK11, MAPK12, MAPK15, MAPK3, MAPK8IP2,
MARK2, MAST1, MAST4, MATK, MC5R, MERTK, MET, MOS, MUSK, MYLK3, MYO3A, MYO3B, NEK9, NHERF4, NKD2, NOS3, NOTCH4, NOXO1, NPAS4, NPPA, NPPB, NPPC, NPR1, NPR2, NPR3,
NR2E3, NRL, NTRK1, NTRK2, NTRK3, NUP43, NYAP1, NYX, OBSCN, OPN1MW, OPN4, OPRD1, OPRM1, OXER1, PAICS, PAK1, PAK4, PCDH15, PDE11A, PDE1B, PDE5A, PDE6A, PDE6B, PDE6C, PDE6G,
PDGFRB, PDPK1, PDX1, PHKG1, PHKG2, PLK1, PLK3, PLK5, PLS3, POMK, POU6F2, PPEF2, PPFIA3, PPP1R27, PRDM12, PRKAA1, PRKACA, PRKAR1B, PRKAR2A, PRKCG, PRKCI, PRKCQ, PRKCZ, PRKD1, PRPH2,
PSKH1, PSKH2, PTGDR2, PTGER1, PTK2, PTK2B, PTK6, PTK7, RAF1, RAX, RAX2, RBL1, RBP3, RD3, RDH8, RET, RGR, RGS9, RGS9BP, RLBP1, ROCK1, ROR1, RORA, ROS1, RPS6KA4,
RS1, RYK, S100B, SAG, SDR16C5, SFN, SFRP5, SH2B2, SHC3, SOCS1, SPEG, SQSTM1, SRC, SRMS, SRPK3, SSTR5, STAT1, STAT3, STK11, STK25, SYK, TAS1R1, TAS1R2, TAS1R3, TEC,
TGFBR1, TLX2, TNK2, TNNI3K, TPH2, TRAF2, TRIB3, TSSK1B, TSSK2, TSSK6, TTBK1, TULP1, TXK, USH1G, USH2A, VAV1, VAX2, VSX1, VSX2, WNK2, YES1, YWHAB, YWHAE, YWHAH, YWHAQ,
ZAP70
